Disease: cortisone reductase deficiency 2
Species: Homo sapiens
Database: Alliance of Genome Resources disease annotations
Description: A cortisone reductase deficiency that is characterized by a failure to regenerate cortisol via the enzyme 11-beta-hydroxysteroid dehydrogenase, resulting in ACTH-mediated adrenal hyperandrogenism, and has material basis in autosomal dominant inheritance of heterozygous mutation in the 11-beta-hydroxysteroid dehydrogenase type I (HSD11B1) gene on chromosome 1q32.
Identifier: DOID:0090140
Synonyms: CORTRD2; HSD11B1-RELATED CONDITION
Parent terms: is a autosomal dominant disease; is a cortisone reductase deficiency
Evidence codes: IAGP association of genotype and phenotype; IEA electronic annotation

Associated genes (1):
- HSD11B1 (hydroxysteroid 11-beta dehydrogenase 1): implicated, IAGP | implicated via orthology, IEA based on Hsd11b1 (Mmu)
